Transcription factor: MEF2D (myocyte enhancer factor 2D)
Species: Homo sapiens
Database: ChEA3, Enrichr query co-occurrence library
Content: the 300 genes that most often appear with the factor in gene lists submitted for enrichment analysis

Co-occurring genes (299):
NCOA3, BHLHE40, PXDN, NCOR2, HHAT, EGR1, TRAF3, JUN, HOOK2, DUSP12, CTDSP2, FOSL2, FOS, BTG2, JUNB, CDKN1A, KLF6, IRF2BP2, PLEC, FOXO3, AHNAK, ITM2C, MYC, LMNA, MYH9,
SMAD3, IRS2, SQSTM1, ZFP36L1, PDPK1, ZMIZ1, DDIT4, TXNIP, PGAP3, KDM6B, PKN1, BCL6, JUND, NFIC, ZFP36, MIDN, MEF2C, ARHGEF2, DDR2, MRTFA, BCL9L, GSE1, VEGFA, CEBPB, RERE,
DPYSL2, KLF9, IGF1R, NDRG1, FLNB, HOOK1, NR4A1, KLF13, SMAD7, ARID5B, ARID1A, RARA, MKNK2, ATF3, SLC2A1, NFIA, GNPDA1, RHOB, SRCAP, LRIG1, KLF4, RUNX1, PRNP, ACTB, CITED2,
STAT3, SERPINB8, ZBTB7A, MNT, FASN, SGK1, DUSP6, LASP1, GADD45B, ETS2, PLPPR3, DNPEP, ACTN1, UBC, CD44, DUSP5, MCL1, NFIX, EPAS1, PRKCSH, PTP4A3, PKM, TLE3, AGO2, CIC,
TRIB1, HSPA8, ID3, MTCH1, SLC7A5, ZFHX3, TCF7L2, ATXN1, MBNL1, FTH1, ZMYND8, HSPB1, SH3PXD2A, ID2, LDLR, TRIM8, VIM, AURKB, NR3C1, ZFP36L2, CPEB4, C1D, TNRC18, FEM1C, RTN4,
NEDD4L, SLC9A1, SMIM29, POLR1G, RXRA, GDF15, CHD6, YWHAZ, KLF10, ATP2A2, IQSEC1, JARID2, SLC38A2, CCND1, LONP1, ATP1B1, ABCA1, GADD45A, LRRFIP1, BTG1, TNS3, APP, NR4A2, MEF2A, ETS1,
MLF2, SREBF1, TPM1, TNS1, SVIL, MYO18A, CCND2, HIVEP2, IRF1, GATD3, DLGAP4, NAV1, PDE4DIP, STK40, FOSB, ALDOA, EFNA2, THBS1, NAV2, PFKFB3, WNK1, TOB1, NOTCH1, FOXK1, HMGA1,
FURIN, RORA, SOCS3, GSN, BAZ2A, PIK3R1, IRF2BPL, SIK1, SRRM2, PPP1R15A, TRIO, MYADM, FOXP1, TSC22D3, SOX4, SPEN, HIF1A, FGFR1, CELSR1, ZBTB7B, PIGU, RREB1, CELF2, HNRNPU, MELTF,
TCF7L1, BCL2L1, FOXO1, NFKBIA, SP1, CHD2, EHD1, RNASE12, SPTBN1, CACNA1A, HIPK2, EEF2, ACTG1, CCN1, ULK1, ABR, CREBBP, WASF2, IER2, NR1D1, RAPGEF1, HSPA5, SREBF2, TEAD1, NFE2L1,
ERRFI1, PHLDA1, NFIB, GNAI2, MXI1, PRRC2B, XBP1P1, GAPDH, KHSRP, NFAT5, IER5, EPRS1, RNF44, BRD2, AKAP13, HSP90AB1, BCL3, CIRBP, MPRIP, CBX4, ACTN4, KLF7, STAT1, CSRNP1, SMARCA2,
BAIAP2, YWHAG, TSC22D1, SLC6A6, POLR2A, ECE1, PTP4A1, CLIC4, SH2B3, FSCN1, ATP2B4, SRF, ANK1, PIEZO1, GATAD2B, INF2, CXXC5, PLXNA2, NIBAN2, ATP1A1, LDHA, TGIF1, CREB3L2, ENO1, CDK6,
KLF3, PITRM1, TIMP2, HDAC4, EFHD2, JUP, CFLAR, CSRP1, HSP90AA1, KDM5B, BAG3, ETV6, THRA, SLC3A2, CMIP, FYN, FANCA, GABARAPL1, CTSB, ID1, PTPRF, ST3GAL1, NEURL1, FNDC3B
